Organism: Homo sapiens
Source: ChEA3 tissue library, all tissues
Content: genes co-expressed with the factor in samples of this tissue

Co-expressed genes (300):
MYBL2, MCM2, LMNB2, INCENP, PTBP1, POLD1, KIFC1, PKMYT1, TRIM28, KHSRP, ATAD3A, U2AF2, H2AX, ALYREF, MAZ, EIF3B, TCF19, MCM4, SSRP1, FOXM1, PRPF19, UBE2S, MCM5, IRAK1, HDGF,
SENP3, VARS1, MCM7, HNRNPL, HNRNPUL1, LMNB1, THOP1, EIF4G1, CDCA5, AHCY, DHX37, LRRC59, WDR5, NACC1, HCFC1, NCAPD2, ESPL1, PPP1R14B, MYBBP1A, SMPD4, PES1, CAD, GCN1, SLC25A10, MCM3,
SMG5, NELFB, LONP1, CDT1, DDX54, PRRC2A, EIF5A, ILF3, TFDP1, TCF3, CLUH, GANAB, ZMYND19, SLC4A2, POLE, TK1, RANGAP1, SPINDOC, RAVER1, SLC1A5, LRRC45, TOMM40, SNRPB, SHMT2, STRN4,
PKM, DYNC2I2, CHTF18, PPP5C, TRAP1, RCC1, HNRNPAB, PSMD3, NUP210, ZNF598, CARM1, SF3A2, LIG1, PPM1G, SAPCD2, PPP6R1, PTPA, CHERP, PRMT1, NOC2L, NCAPG2, MTA2, NSD2, TRAF7, ATXN2L,
DCAF15, DDX11, RCC2, FEN1, FBXL19, YBX1, MRPL12, SMARCD2, INTS1, CENPB, HASPIN, EEF2, RPL8, SCRIB, ATAD2, GATAD2A, CDC25A, RBM42, SNRPA, ICMT, SRRT, ADRM1, DAZAP1, NME2, PRPF8,
SCAF1, PTGES2, FKBP4, RNF40, PHF19, CHAF1A, PARP1, NCAPD3, USP5, MBD3, BAG6, IPO4, TYMS, NCLN, DUS1L, UBE2M, STIP1, PRKCSH, NT5DC2, CCAR2, AKT1, UPF1, TONSL, PRELID1, APH1A,
NUP188, TTLL12, NUP205, PCNA, MKI67, TACC3, ANKRD52, KLF16, TUFM, CCT7, ENTR1, EIF4H, RALY, SMARCD1, IQGAP3, PRC1, PYCR1, HIRA, MTA1, PKN3, SRM, SART1, TPX2, AKT1S1, POLRMT,
UBTF, NPM3, ZNF768, CDK16, RAC3, CDC20, RPS2P5, FUS, PA2G4, CLPTM1L, SZRD1, MRPL37, BSG, ERF, FBL, SPAG5, CCT3, MOGS, NDOR1, KPNB1, CDK2, TMEM250, REPIN1, DHFR, POLD2,
C1QBP, BLTP2, PHB2, SF3B3, TAF15, UBQLN4, RACGAP1, MRPL4, RPUSD1, NONO, RFWD3, GPS1, SLC2A4RG, PGAM5, NOP9, POM121, UBA1, TCOF1, TAOK2, CAPN15, EIF3C, IRF2BP1, CBX2, GTF3C1, CDC45,
CYC1, UNG, ANAPC2, ADISSP, DDB1, HDAC1, CALR, SETD1A, PIEZO1, HNRNPF, PRKDC, TICRR, TKT, AP3D1, PPIA, TRMT61A, SBF1, CDKN2C, ZNF787, B4GALT2, FANCI, CDC6, XRCC3, UHRF1, MTHFD1,
NSUN2, RTEL1, KIF22, MRPS34, RPL7A, PLK1, UBL4A, ISOC2, CDC37, PRCC, SEC61A1, SLC7A1, SF3B4, SLC52A2, GIPC1, RRM2, KDM5C, SNRNP200, PFAS, CLN6, ARHGAP11A, DVL1, CPSF7, CNOT3, XAB2,
RANBP1, SLC27A4, CEP55, CCDC86, SYMPK, LARP1, ACTN4, SND1, PAQR4, TUBG1, TMEM201, PPAN, SLBP, STUB1, PSMD2, NOP14, RPS6KA4, PKN1, KIF2C, EXO1, PHB1, PCNX3, TUBB4B, MEPCE, SLC39A7

Transcription factor: E2F1 (E2F transcription factor 1)
